# SLC2A4RG (SLC2A4 regulator)

Organism: Homo sapiens
Source: ChEA3 tissue library, liver
Content: genes co-expressed with the factor in samples of this tissue

Co-expressed genes (300):
PTMS, OGFR, ESPN, RFNG, SELENOO, SLC25A10, ZNF512B, OXER1, GLYCTK, CTDSP1, SLC66A2, PROC, MPND, PPP6R2, EPN1, SARDH, PATZ1, EXOC3L4, TUT1, KLC4, UBXN6, FBRSL1, LIME1, RUSF1, SORBS3,
IL17RC, ZNF784, SLC39A5, TCEA3, CCDC106, FTCD, TMPRSS6, ZNF444, CEBPA, PRODH2, SLC38A10, BOK, RXRB, AMT, GCGR, USF2, CHERP, SLC25A42, IL11RA, MAP3K11, PEX14, NR1H3, FN3K, HAAO, AKT2,
LIMS2, GALT, ACBD4, KIAA2013, CTSZ, PNPLA7, ABCC6, ERF, D2HGDH, CHAD, CES3, DUS1L, PCK2, PDXP, HEXD, MBD3, HNF4A, SFXN5, BDH1, AKAP1, CYP27A1, LCAT, GPER1, RXRA, TTC31,
STPG3, ALDH4A1, ACOX2, POLRMT, GTPBP6, HCN3, NHERF2, CLUH, ZFPM1, HPN, SMO, FOXRED1, GAA, C8orf82, F7, LDHD, CERS4, MIR1915HG, UROC1, LCN12, LRRC3, ZNF787, TST, MLXIPL, FCGRT,
LRRC75B, RING1, TEF, MTSS2, KHK, OAF, SLC22A7, CAMKK2, TNS2, SERPINF2, ENGASE, CDHR5, PCYT2, TKFC, NIPSNAP1, CBS, SEMA4G, PEX6, AGXT, CHRD, AGFG2, ADAMTS13, FXYD1, ACAD10, GPRC5C,
TMEM143, SLC27A5, PARP3, STARD10, F12, VARS2, OGDHL, GJB1, DHRS1, ANAPC2, SCNN1D, MAP2K7, ZGPAT, CRY2, RFX1, ABHD14B, ELFN1, C2orf72, FAAP100, ZNF358, ZBTB48, NAGS, TMUB1, CNNM3, SCRN2,
SH2B1, CRAT, QPRT, CBX7, TTC38, REXO1, LRP3, CYP4F12, CHST13, IVD, EEFSEC, TBC1D17, IQSEC1, ABCG8, TRPV1, PPP1R12C, SIRT3, PALM3, HGFAC, FAHD2A, UCK1, TOM1, ARHGEF10L, TFR2, ASMTL,
SHF, GRHPR, ARAF, IRF2BP1, ZDHHC8, GPS1, CLASRP, PLXNB1, GCDH, LSM14B, NR2F6, TRIM26, MT-ATP6, TIPE1, HYAL1, LRP5, GGA1, ECHDC2, SMOC1, ANKRD24, HDAC10, ACSF2, MYORG, TTBK1, PITPNM2,
SLC6A13, ISOC2, SLC6A1, NAGLU, ABCG5, FBXO31, PEX5, SLC47A1, SUOX, PIPOX, UBALD1, HAPLN4, NEU4, SLC26A1, ETNK2, KLF15, MTARC1, SERPIND1, HAGH, GALK1, CYP4A11, GCAT, HOGA1, MOGAT2, MEN1,
SPATA25, FZR1, TMEM198B, NIT1, LHPP, ARMC6, SEC14L2, SNAPC4, PPP1R3E, PRR22, PDK2, CTSF, SLC45A3, BTBD2, KAT2A, TAB1, RANBP10, SLC46A1, INO80E, SERPINF1, DVL1, ARMC5, PACSIN3, SNTA1, MUM1,
TMEM150A, FBXW4, AGPAT3, GHDC, CLDN14, SLC25A22, DBH, COL18A1, RAB26, FAAH, AMDHD2, SCAF1, FGFRL1, NADK, ACADS, XAB2, TP53I13, PTH1R, HJV, APH1A, NGEF, VAV2, MTG2, F2, TELO2,
RORC, UPB1, ITIH1, BRF1, ZNF865, TSPAN9, RGS12, REEP6, NR1I2, ECSIT, DCAF11, UCKL1, HSD17B14, THNSL2, PCED1A, SLC6A12, PPIL2, RTKN, CHRNA4, AHSG, SLC16A2, LMF2, ASPDH, SREBF1, RAB11B
